Gene list: Phobic Anxiety Disorder
Species: Homo sapiens
Database: Harmonizome dataset DisGeNET Gene-Disease Associations
Link: https://www.disgenet.org/browser/0/1/0/C0349231
Set type: disease
Association: gene-disease associations curated from genetic association studies
Measurement: genetic association by data aggregation from genome-wide association and other genetic association studies

Genes (30):
ABO, ADCYAP1R1, ADORA2A, AR, ARHGAP44, ARRB2, ASPM, BDNF, CA2, CACNA1E, CAT, COMT, CRH, CRP, EBPL, ELK3, ESR1, ESR2, FKBP5, FOXP2, KRT7, LEP, MED12, MME, PRL,
SCLY, SLC25A20, SLC6A2, SLC6A4, TAL1
